Set: PMC5452008-EMMM-9-816-s009.xlsx-up-regulated genes-GeneID
Species: Homo sapiens
Database: Enrichr library Rummagene signatures
Study: PMC5452008
Set type: gene sets mined from supplementary tables of open-access papers
Resource: https://rummagene.com/

Labelled up (412):
BATF3, MEFV, CIDEC, CNP, NAT8B, CD300E, IRF1, KIF19, CCDC71L, MAB21L2, MX2, PRIM1, OASL, PLA2G2A, S100A11, SRGN, TFEC, IFI44L, IFI27, DYNLT1, APOA4, GTPBP1, SLFN12L, DHX37, ANKFY1,
RBM43, ZNF107, SIGLEC1, GJA4, ABI3, ZBP1, IRF9, SMPD3, FCGR2A, GNGT2, APOL6, GIMAP6, AVPR1A, SLCO4A1, P2RY6, LILRA4, LBP, FBXO6, NUB1, JUN, ISG20, WARS1, SECTM1, LAMP3, RFPL1,
SAA1, NNMT, PARP14, CD300C, CSRNP1, TSLP, NCF1C, TMEM150B, BTC, ZNF729, C4B, LGALS3BP, DHX58, ADGRG2, SOCS1, PLSCR1, PYCARD, OAS2, AGRN, PNPT1, N4BP1, S100A8, ENDOD1, SP110, DDX60,
TENT5A, CMPK2, RNF213, PRF1, FGF23, CADPS2, IL18R1, THEMIS2, LYN, TLR3, OAS3, HERC6, NKX3-1, NLRC5, FPR3, MS4A4E, NUCB2, RRS1, PAPPA2, IRF7, PYCR1, SLC37A1, SIGLEC16, FPR2, SAMHD1,
CGAS, C5AR1, GDF15, BMAL1, LILRA2, IFITM2, PSMB9, LILRA3, SOCS3, RFPL3, CISH, TLR7, FCGR1A, DUSP5, NCF1B, RFPL2, SLC25A19, C3AR1, PPM1K, GBP2, ADPRS, LENG9, SHISA5, HSP90B2P, ATP13A2,
TRANK1, FCGR1BP, FCGR3A, JADE2, C4A, ALDH3A1, H2BC5, IFIT1, HPSE, IFIT3, IFIT1B, AKR1B10, CCL2, IL4I1, KIAA1217, IDO1, RABGAP1L, FGL1, H3C2, RFPL4AL1, GBP5, HM13, CCDC194, LILRA1, URB2,
IL18BP, ASCL1, PFKFB4, WNT11, FFAR2, FANCA, PLEKHA4, GBP3, LAP3, TNFSF10, TRIM34, STAT2, NRXN2, LILRB5, HSH2D, TRAFD1, XAF1, ARHGEF3, SIGLECL1, RRP12, UNC93B1, CASP1, EIF2AK2, SAA2, SIRPB1,
APOBEC3B, SIGLEC11, C1QC, PARP10, SIGLEC10, IFI27L1, SLC6A9, NCF1, PDIA4, TMEM140, IFIT2, MLKL, TWNK, FANCE, PDE1B, SMCHD1, THBD, SCIMP, PARP9, AKR1B15, DENND5A, RPS6KL1, TAP2, UBA7, P4HA2,
PYHIN1, GPX2, ZC3HAV1, CCL8, NT5C3A, SIRPG, ANGPTL4, TMEM171, LMO2, TGM2, KLF11, APOBEC3D, NKD1, MARCHF1, USP18, SLC12A8, CD86, IFI27L2, GIMAP4, DTX3L, FCGR3B, NCOA7, TIMD4, GBP1, CABYR,
HPS5, SLC25A28, TLR2, DCP1A, RSAD2, GPATCH4, IFITM1, FPR1, MNDA, HSP90B1, IFITM3, H3C15, PLAC8, TMEM229B, LILRB2, SRXN1, IL1RN, MX1, CD38, KNDC1, ORM1, H3C14, RNF19B, APOBEC3H, HAVCR2,
BAK1, GPR37, IFIH1, PLA1A, LRG1, RGS1, RIGI, CLDN2, BATF2, S100A9, THSD1, C1QB, SLC3A2, H3C13, LGALS9C, CRELD2, EPSTI1, TMEM62, TIMP1, SIGLEC5, H2BC11, APOBEC3G, CXCL11, ESPNL, ZNFX1,
H2BC18, CSF1, SAMD9L, TYMP, ADM, CD274, TMIGD3, NRN1, RFPL4A, ORM2, DUSP8, F2RL2, PCDHGB4, FUT4, PCDHGB2, ADPRH, NMI, EHD4, HDX, BCL2L14, PSMB8, LGALS9, CXCL10, ABLIM3, LILRB1,
IPO4, ISG15, G6PC1, GOLM1, TRIM14, RXRG, PXK, IFI30, NOD2, UBQLNL, SLC15A3, CFAP263, LGALS9B, MS4A4A, GZMB, SP100, ITPRIP, YEATS2, HYOU1, SLFN5, PDCD1LG2, H2AC4, TRIM21, RET, TDRD7,
APOBEC3F, CD69, IFI44, CCR1, PML, MDK, BST2, IKBKG, ZNF99, STAP1, AIM2, PARP12, SIGLEC24P, SPIC, GMPR, MYH4, ZCCHC2, FBXO39, CALHM6, TNFSF13B, IL15RA, TASL, H1-2, ADAR, C4B_2,
PROCR, IFI35, MASTL, MOV10, HESX1, STX11, STAT1, TRIM25, ZNF366, NAPA, HELZ2, CCND3, KPNA2, UBE2L6, STON2, NAT8, GZMH, PLEK2, SP140L, OAS1, TRIM69, AEN, CMTR1, MYD88, NEXN,
USP41P, CRP, HSPD1, HCK, TAP1, SIGLEC14, GNB4, POLA2, PRKCE, TRIM38, CD80, SELL, ZNF208, NFIL3, FCER1G, BLVRA, SLFN12, PRKD2, LILRA6, ANKRD22, ATF3, H2AC8, TREX1, TXNRD1, RTP4,
LILRA5, GPBAR1, NOL6, MSR1, ZNF91, SLC25A30, VSIG10L, CD68, GTPBP2, SEMA3F, SP140, RANBP3L
